Phenotype: decreased miniature inhibitory postsynaptic current amplitude
Species: Mus musculus
Database: Mouse Genome Informatics, Mammalian Phenotype annotations of single-gene genotypes
Description: decrease in the size (height or maximum displacement) of the miniature inhibitory postsynaptic current wave
Identifier: MP:0014385
Synonyms: decreased miniature inhibitory post-synaptic current amplitude; decreased sIPSC amplitude; decreased spontaneous inhibitory post-synaptic current amplitude; reduced mIPSC amplitude
Parent terms: is a abnormal miniature inhibitory postsynaptic current amplitude

Genes whose perturbation gives this phenotype (15):
- Slc9a9 (solute carrier family 9 (sodium/hydrogen exchanger), member 9): Slc9a9<tm2d(KOMP)Wtsi>/Slc9a9<tm2d(KOMP)Wtsi> PMID:29362376
- Ca1 (carbonic anhydrase 1): Car1<tm1.1Nju>/Car1<tm1.1Nju> PMID:37013604
- Gabrg2 (gamma-aminobutyric acid type A receptor, subunit gamma 2): Gabrg2<tm1.2Rmac>/Gabrg2<+> PMID:33582225
- Fgf13 (fibroblast growth factor 13): Fgf13<tm1Jom>/Fgf13<+> PMID:26063919
- Lhfpl4 (lipoma HMGIC fusion partner-like protein 4): Lhfpl4<tm1Lex>/Lhfpl4<tm1Lex> PMID:28978485
- Nlgn2 (neuroligin 2): Nlgn2<tm1.1Gchn>/Nlgn2<tm1.1Gchn> PMID:29859117
- Chd8 (chromodomain helicase DNA binding protein 8): Chd8<tm1.1Csbd>/Chd8<+> PMID:30104731
- Slc6a5 (solute carrier family 6 (neurotransmitter transporter, glycine), member 5): Slc6a5<tm1Betz>/Slc6a5<tm1Betz> PMID:14622583
- Nbea (neurobeachin): Nbea<Gt(RRK418)Byg>/Nbea<Gt(RRK418)Byg> PMID:19723784
- Trim3 (tripartite motif-containing 3): Trim3<tm1Mak>/Trim3<tm1Mak> PMID:20543135
- Gabra1 (gamma-aminobutyric acid type A receptor subunit alpha 1): Gabra1<tm1.1Geh>/Gabra1<+> PMID:26054439; Gabra1<tm1.1Mjga>/Gabra1<+> PMID:26054439
- Baiap3 (BAI1-associated protein 3): Baiap3<tm1Smwk>/Baiap3<tm1Smwk> PMID:23698091
- Plaa (phospholipase A2, activating protein): Plaa<em1Pmi>/Plaa<em1Pmi> PMID:28413018
- Glra1 (glycine receptor, alpha 1 subunit): Glra1<m1Cpai>/Glra1<m1Cpai> PMID:28724750
- Arhgap32 (Rho GTPase activating protein 32): Arhgap32<tm1Taki>/Arhgap32<tm1Taki> PMID:26979507
